GTF2E2
Homo sapiens, Enrichr library BioPlex 2017

Set type: proteins that physically interact with the named protein or belong to its complex
Resource: http://bioplex.hms.harvard.edu/

Genes (77):
- TLN1 (talin 1)
- TACC3 (transforming acidic coiled-coil containing protein 3)
- BLVRB (biliverdin reductase B)
- YARS1 (tyrosyl-tRNA synthetase 1)
- PDCD10 (programmed cell death 10)
- EIF3J (eukaryotic translation initiation factor 3 subunit J)
- HMGN5 (high mobility group nucleosome binding domain 5)
- NARS1 (asparaginyl-tRNA synthetase 1)
- RBM12 (RNA binding motif protein 12)
- TOP1 (DNA topoisomerase I)
- PHPT1 (phosphohistidine phosphatase 1)
- OIP5 (Opa interacting protein 5)
- PPP1R8 (protein phosphatase 1 regulatory subunit 8)
- SLK (STE20 like kinase)
- LRRC40 (leucine rich repeat containing 40)
- TPP2 (tripeptidyl peptidase 2)
- ACAA1 (acetyl-CoA acyltransferase 1)
- GINS4 (GINS complex subunit 4)
- RPRD1A (regulation of nuclear pre-mRNA domain containing 1A)
- DNAJC2 (DnaJ heat shock protein family (Hsp40) member C2)
- HIBCH (3-hydroxyisobutyryl-CoA hydrolase)
- MCTS1 (MCTS1 re-initiation and release factor)
- SNX5 (sorting nexin 5)
- MESD (mesoderm development LRP chaperone)
- IBA57 (iron-sulfur cluster assembly factor IBA57)
- CAB39 (calcium binding protein 39)
- UBA6 (ubiquitin like modifier activating enzyme 6)
- UBE2T (ubiquitin conjugating enzyme E2 T)
- ZRANB2 (zinc finger RANBP2-type containing 2)
- ZMPSTE24 (zinc metallopeptidase STE24)
- AK4 (adenylate kinase 4)
- GINS1 (GINS complex subunit 1)
- SF3A1 (splicing factor 3a subunit 1)
- CSTF1 (cleavage stimulation factor subunit 1)
- GTF2E1 (general transcription factor IIE subunit 1)
- GINS3 (GINS complex subunit 3)
- TOMM34 (translocase of outer mitochondrial membrane 34)
- HDGFL2 (HDGF like 2)
- FARSB (phenylalanyl-tRNA synthetase subunit beta)
- LYPLA1 (lysophospholipase 1)
- MIS18A (MIS18 kinetochore protein A)
- PMVK (phosphomevalonate kinase)
- HDLBP (high density lipoprotein binding protein)
- EFHD2 (EF-hand domain family member D2)
- NAA15 (N-alpha-acetyltransferase 15, NatA auxiliary subunit)
- DIS3 (DIS3 exosome endoribonuclease and 3'-5' exoribonuclease)
- SBDS (SBDS ribosome maturation factor)
- GMPS (guanosine monophosphate synthase)
- STX7 (syntaxin 7)
- DUSP3 (dual specificity phosphatase 3)
- ETF1 (eukaryotic translation termination factor 1)
- PTPN11 (protein tyrosine phosphatase non-receptor type 11)
- PACSIN2 (protein kinase C and casein kinase substrate in neurons 2)
- SRRT (serrate, RNA effector molecule)
- ADSL (adenylosuccinate lyase)
- SPRYD4 (SPRY domain containing 4)
- ACTBL2 (actin beta like 2)
- EIF5B (eukaryotic translation initiation factor 5B)
- TSFM (Ts translation elongation factor, mitochondrial)
- EEF1A2 (eukaryotic translation elongation factor 1 alpha 2)
- PYM1 (PYM1 exon junction complex associated factor)
- FEN1 (flap structure-specific endonuclease 1)
- DBNL (drebrin like)
- CSTF3 (cleavage stimulation factor subunit 3)
- VRK1 (VRK serine/threonine kinase 1)
- PPME1 (protein phosphatase methylesterase 1)
- MDC1 (mediator of DNA damage checkpoint 1)
- GATD3 (glutamine amidotransferase class 1 domain containing 3)
- UBLCP1 (ubiquitin like domain containing CTD phosphatase 1)
- UGP2 (UDP-glucose pyrophosphorylase 2)
- EIF2A (eukaryotic translation initiation factor 2A)
- CMTR1 (cap methyltransferase 1)
- RNF20 (ring finger protein 20)
- NHERF2 (NHERF family PDZ scaffold protein 2)
- CYRIB (CYFIP related Rac1 interactor B)
- CHORDC1 (cysteine and histidine rich domain containing 1)
- WDHD1 (WD repeat and HMG-box DNA binding protein 1)
